Gene list: MP_INCREASED_FREEZING_BEHAVIOR
Species: Mus musculus
Database: MSigDB 2026.2.Mm, Mammalian Phenotype Ontology
Description: an elevated display, frequency, or duration of freezing behavior
Exact source: MP:0020421

Members (146):
- Nhlrc3 (NHL repeat containing 3)
- Tnip1 (TNFAIP3 interacting protein 1)
- Serac1 (serine active site containing 1)
- Armc2 (armadillo repeat containing 2)
- Spred3 (sprouty-related EVH1 domain containing 3)
- Camkv (CaM kinase-like vesicle-associated)
- Tent5a (terminal nucleotidyltransferase 5A)
- Adgb (androglobin)
- Gabrg1 (gamma-aminobutyric acid type A receptor subunit gamma 1)
- Kbtbd11 (kelch repeat and BTB (POZ) domain containing 11)
- Ablim3 (actin binding LIM protein family, member 3)
- Nav1 (neuron navigator 1)
- Fancm (Fanconi anemia, complementation group M)
- Fa2h (fatty acid 2-hydroxylase)
- Mettl3 (methyltransferase 3, N6-adenosine-methyltransferase complex catalytic subunit)
- Zng1 (Zn regulated GTPase metalloprotein activator 1)
- Atxn7l2 (ataxin 7-like 2)
- Mex3b (mex3 RNA binding family member B)
- Clcn6 (chloride channel, voltage-sensitive 6)
- Col17a1 (collagen, type XVII, alpha 1)
- Grhl2 (grainyhead like transcription factor 2)
- Cacna2d1 (calcium channel, voltage-dependent, alpha2/delta subunit 1)
- Phf20l1 (PHD finger protein 20-like 1)
- Spred1 (sprouty protein with EVH-1 domain 1, related sequence)
- Insig1 (insulin induced gene 1)
- Zbtb16 (zinc finger and BTB domain containing 16)
- Tafa2 (TAFA chemokine like family member 2)
- Pank4 (pantothenate kinase 4)
- Slc17a7 (solute carrier family 17 (sodium-dependent inorganic phosphate cotransporter), member 7)
- Enpp1 (ectonucleotide pyrophosphatase/phosphodiesterase 1)
- Mid1 (midline 1)
- Npr2 (natriuretic peptide receptor 2)
- Maf (MAF bZIP transcription factor)
- Prkra (protein kinase, interferon inducible double stranded RNA dependent activator)
- Babam1 (BRISC and BRCA1 A complex member 1)
- Arid1b (AT-rich interaction domain 1B)
- Dennd5b (DENN domain containing 5B)
- Dipk2b (divergent protein kinase domain 2B)
- Gpatch4 (G patch domain containing 4)
- Adamts2 (ADAM metallopeptidase with thrombospondin type 1 motif 2)
- H1f0 (H1.0 linker histone)
- Ltbp3 (latent transforming growth factor beta binding protein 3)
- Lrp6 (low density lipoprotein receptor-related protein 6)
- Agbl4 (ATP/GTP binding protein-like 4)
- Tmem163 (transmembrane protein 163)
- Nub1 (negative regulator of ubiquitin-like proteins 1)
- Bnipl (BCL2/adenovirus E1B 19kD interacting protein like)
- Ces1c (carboxylesterase 1C)
- Anxa13 (annexin A13)
- Crmp1 (collapsin response mediator protein 1)
- Shisal1 (shisa like 1)
- Nkapd1 (NKAP domain containing 1)
- Ubqln4 (ubiquilin 4)
- Hsd17b3 (hydroxysteroid (17-beta) dehydrogenase 3)
- Pank2 (pantothenate kinase 2)
- Tor1a (torsin family 1, member A (torsin A))
- Fndc3a (fibronectin type III domain containing 3A)
- Il17a (interleukin 17A)
- Mov10 (Mov10 RISC complex RNA helicase)
- Pald1 (phosphatase domain containing, paladin 1)
- Sfmbt2 (Scm-like with four mbt domains 2)
- Maged1 (MAGE family member D1)
- Slc24a3 (solute carrier family 24 (sodium/potassium/calcium exchanger), member 3)
- Slc2a13 (solute carrier family 2 (facilitated glucose transporter), member 13)
- Timm44 (translocase of inner mitochondrial membrane 44)
- Retreg2 (reticulophagy regulator family member 2)
- Dapk3 (death-associated protein kinase 3)
- Adora2a (adenosine A2a receptor)
- mt-Nd6 (NADH dehydrogenase 6, mitochondrial)
- Sox4 (SRY (sex determining region Y)-box 4)
- Dcaf8 (DDB1 and CUL4 associated factor 8)
- Brap (BRCA1 associated protein)
- Septin2 (septin 2)
- Gpr160 (G protein-coupled receptor 160)
- Letmd1 (LETM1 domain containing 1)
- Mgrn1 (mahogunin, ring finger 1)
- Uvrag (UV radiation resistance associated gene)
- Col26a1 (collagen, type XXVI, alpha 1)
- Tcf25 (transcription factor 25 (basic helix-loop-helix))
- Duox2 (dual oxidase 2)
- Timp4 (tissue inhibitor of metalloproteinase 4)
- Fgf13 (fibroblast growth factor 13)
- Irag1 (inositol 1,4,5-triphosphate receptor associated 1)
- Bdp1 (B double prime 1, subunit of RNA polymerase III transcription initiation factor IIIB)
- Ap5m1 (adaptor-related protein complex 5, mu 1 subunit)
- Card11 (caspase recruitment domain family, member 11)
- Fgf23 (fibroblast growth factor 23)
- Cdyl2 (chromodomain protein, Y chromosome-like 2)
- C4b (complement C4B)
- Paxx (non-homologous end joining factor)
- Aff4 (AF4/FMR2 family, member 4)
- Flcn (folliculin)
- Cacna1c (calcium channel, voltage-dependent, L type, alpha 1C subunit)
- Prdm8 (PR domain containing 8)
- Spag11a (sperm associated antigen 11A)
- Faf1 (Fas-associated factor 1)
- Vps37a (vacuolar protein sorting 37A)
- Dlx3 (distal-less homeobox 3)
- Itgb6 (integrin beta 6)
- Psd3 (pleckstrin and Sec7 domain containing 3)
- Jkamp (JNK1/MAPK8-associated membrane protein)
- Nufip1 (nuclear FMR1 interacting protein 1)
- Skic3 (SKI3 subunit of superkiller complex)
- Arhgef16 (Rho guanine nucleotide exchange factor 16)
- Hs3st3b1 (heparan sulfate (glucosamine) 3-O-sulfotransferase 3B1)
- Fbxo5 (F-box protein 5)
- Rpe (ribulose-5-phosphate-3-epimerase)
- Crlf2 (cytokine receptor-like factor 2)
- Tmem237 (transmembrane protein 237)
- Taar8b (trace amine-associated receptor 8B)
- Sox14 (SRY (sex determining region Y)-box 14)
- Mboat2 (membrane bound O-acyltransferase domain containing 2)
- Glyat (glycine-N-acyltransferase)
- Fam135a (family with sequence similarity 135, member A)
- Aopep (aminopeptidase O)
- Agtrap (angiotensin II, type I receptor-associated protein)
- Anapc7 (anaphase promoting complex subunit 7)
- Ctsa (cathepsin A)
- Dusp16 (dual specificity phosphatase 16)
- Bmpr1b (bone morphogenetic protein receptor, type 1B)
- Amdhd2 (amidohydrolase domain containing 2)
- Swsap1 (SWIM type zinc finger 7 associated protein 1)
- Asic2 (acid-sensing ion channel 2)
- Setd1a (SET domain containing 1A)
- Kcnn4 (potassium intermediate/small conductance calcium-activated channel, subfamily N, member 4)
- Fhod3 (formin homology 2 domain containing 3)
- Wrn (Werner syndrome RecQ like helicase)
- Lrrc17 (leucine rich repeat containing 17)
- Srp14 (signal recognition particle 14)
- Fnip1 (folliculin interacting protein 1)
- Rtl3 (retrotransposon Gag like 3)
- Aspscr1 (ASPSCR1 tether for SLC2A4, UBX domain containing)
- Sox2 (SRY (sex determining region Y)-box 2)
- Lrfn2 (leucine rich repeat and fibronectin type III domain containing 2)
- Tmem107 (transmembrane protein 107)
- Rufy4 (RUN and FYVE domain containing 4)
- Hhatl (hedgehog acyltransferase-like)
- Fzd1 (frizzled class receptor 1)
- Id3 (inhibitor of DNA binding 3)
- Rtl5 (retrotransposon Gag like 5)
- Grk3 (G protein-coupled receptor kinase 3)
- Or5ar1 (olfactory receptor family 5 subfamily AR member 1)
- Actmap (actin maturation protease)
- Marchf6 (membrane associated ring-CH-type finger 6)
- Obp2b (odorant binding protein 2B)
- Vcan (versican)
